microRNA: cfa-let-7f
Species: Canis lupus familiaris
Database: miRDB v6.0
Method: targets predicted by MirTarget, scored from 50 to 100; a score above 80 is most likely real

Predicted targets, score 80 to 90 (67):
ALOX12, BIN3, C25H8orf58, CEMIP2, CNOT6L, CPEB1, CRYZL2, DDX19A, DDX19B, DMD, DNPH1, DTX2, DUSP22, E2F6, EDN1, FAM135A, FAXC, FNIP1, FRAS1, GALE, GNG5, GPATCH3, IGF1R, IGF2BP2, IL13,
KCTD21, KLHDC8B, KLHL38, KLK10, LALBA, LIN28B, LRIG2, MAPK8, MARCHF9, MED6, NEMP1, NGLY1, NPHP3, OLR1, PALD1, PHACTR3, POLL, PPP1R15B, PROX2, PRPF38B, PRTG, PSD3, RAB11FIP4, RAB3GAP2, RGS16,
RGS6, RIMOC1, RPUSD3, RUMY1, SEC16B, SEMA4F, SMC1A, SOWAHA, SPPL2B, TGFBR3, TIFA, TTLL6, YOD1, ZBTB39, ZNF322, ZNF35, ZNF512B

Predicted targets, score 90 to 100 (31):
FBXL12, STARD13, ERCC6, SLC4A9, ARHGEF38, PGRMC1, LRIG3, COIL, IGF2BP3, ATP8B4, ARID3C, CBX5, MAP4K3, HIC2, XKR8, CLP1, FASLG, MAPK6, FRMD4B, SPRYD4, PXT1, ZFYVE26, NAP1L1, TTLL4, FNDC3A,
NHLRC3, GATM, PBX3, ACTA1, DORIP1, C1H19orf47

Transcript models since retired from RefSeq, score 80 or more (144):
XM_003431802, XM_003431985, XM_003433840, XM_005615249, XM_005615250, XM_005615251, XM_005615252, XM_005615254, XM_005615256, XM_005615761, XM_005616566, XM_005616568, XM_005616569, XM_005618387, XM_005618389, XM_005620295, XM_005620658, XM_005620659, XM_005620988, XM_005621282, XM_005623489, XM_005623609, XM_005625561, XM_005625590, XM_005626308,
XM_005626309, XM_005628956, XM_005628957, XM_005628959, XM_005628960, XM_005629163, XM_005629164, XM_005629564, XM_005630126, XM_005630128, XM_005630146, XM_005630373, XM_005630374, XM_005630512, XM_005630513, XM_005630843, XM_005632267, XM_005632268, XM_005633239, XM_005635321, XM_005635322, XM_005635472, XM_005636618, XM_005637483, XM_005637569,
XM_005638142, XM_005638143, XM_005638144, XM_005638154, XM_005638522, XM_005639420, XM_005639910, XM_005639911, XM_005639968, XM_005639970, XM_005640191, XM_005640192, XM_005640664, XM_005640665, XM_005641029, XM_005641030, XM_005641032, XM_005641037, XM_005641038, XM_005641551, XM_005641552, XM_014106692, XM_014106693, XM_014107177, XM_014107178,
XM_014107367, XM_014107415, XM_014108282, XM_014108288, XM_014108735, XM_014108899, XM_014109382, XM_014109574, XM_014109701, XM_014110449, XM_014110452, XM_014111342, XM_014111343, XM_014111344, XM_014111346, XM_014111347, XM_014111349, XM_014112455, XM_014112459, XM_014112872, XM_014113209, XM_014113509, XM_014113989, XM_014113990, XM_014114179,
XM_014114352, XM_014114613, XM_014116031, XM_014116033, XM_014116766, XM_014116767, XM_014117435, XM_014117818, XM_014117881, XM_014118106, XM_014118107, XM_014118125, XM_014118169, XM_014118865, XM_014119183, XM_014119210, XM_014119515, XM_014119516, XM_014119517, XM_014119519, XM_014119639, XM_014120003, XM_014120004, XM_014120005, XM_014120006,
XM_014120352, XM_014120470, XM_014120471, XM_014120692, XM_014121604, XM_014122106, XM_014122355, XM_014122479, XM_538813, XM_540181, XM_543942, XM_546814, XM_547027, XM_844638, XM_847139, XM_848143, XM_849877, XM_850079, XM_861041
